microRNA set: negative regulation of insulin-like growth factor receptor signaling pathway
Species: Homo sapiens
Database: miEAA, miRPathDB GO Biological process mature

microRNAs (1):
- hsa-miR-6740-5p
